coenzyme A metabolic process
Bos taurus, Gene Ontology annotations

The chemical reactions and pathways involving coenzyme A, 3'-phosphoadenosine-(5')diphospho(4')pantatheine, an acyl carrier in many acylation and acyl-transfer reactions in which the intermediate is a thiol ester.

Identifier: GO:0015936
Synonyms: CoA metabolism; coenzyme A metabolism
Parent terms: is a nucleoside phosphate metabolic process; is a sulfur compound metabolic process; is a purine-containing compound metabolic process
Child terms with annotated genes: coenzyme A biosynthetic process (9); coenzyme A catabolic process (3)
Aspect: biological process
Evidence codes: IEA electronic annotation; ISS sequence or structural similarity

Genes annotated directly (3):
- ACAT1 (acetyl-CoA acetyltransferase 1): involved in, IEA
- CROT (carnitine O-octanoyltransferase): involved in, ISS
- HMGCR (3-hydroxy-3-methylglutaryl-CoA reductase): involved in, IEA

Further genes annotated to more specific terms (11):
- NUDT19 (nudix hydrolase 19)
- COASY (Coenzyme A synthase)
- PANK3 (pantothenate kinase 3)
- PPCS (phosphopantothenoylcysteine synthetase)
- PPCDC (phosphopantothenoylcysteine decarboxylase)
- PANK1 (pantothenate kinase 1)
- PANK4 (pantothenate kinase 4 (inactive))
- A0AAA9T4D8
- VNN1 (vanin 1)
- PANK2 (pantothenate kinase 2)
- DCAKD (dephospho-CoA kinase domain containing)
